GO term: formation of quadruple SL/U4/U5/U6 snRNP
Species: Gallus gallus
Database: Gene Ontology annotations
Description: Formation of a quadruple snRNP complex composed of the spliced leader (SL) RNA along with the U4/U6-U5 tri-snRNP complex. Interactions that may facilitate this include a duplex between the SL and U6 RNAs and interactions between the U5 RNA and the exon sequence at the 5' splice site within the SL RNA.
Identifier: GO:0000353
Parent terms: is a protein-RNA complex assembly; part of mRNA trans splicing, SL addition
Aspect: biological process
Evidence codes: IEA electronic annotation

Genes annotated directly (1):
- LOC112530002 (U4 spliceosomal RNA): involved in, IEA

Complexes and other annotated entities (1):
- non-coding RNA: involved in, IEA
